Organism: Homo sapiens
Source: Harmonizome dataset Reactome Pathways 2024
Set type: pathway
Association: protein-pathway associations from curated pathways
Measurement: association by literature curation

Genes (8):
AMDHD2, GFPT1, GFPT2, GNPNAT1, NAGK, PGM3, RENBP, UAP1

Gene list: Synthesis of UDP-N-acetyl-glucosamine
Link: https://reactome.org/PathwayBrowser/#/R-HSA-446210
